# methylenetetrahydrofolate dehydrogenase (NAD+) activity

Organism: Canis lupus familiaris
Source: Gene Ontology annotations
Aspect: molecular function
Evidence codes: IBA biological aspect of ancestor; IEA electronic annotation

Catalysis of the reaction: (6R)-5,10-methylene-5,6,7,8-tetrahydrofolate + NAD+ = (6R)-5,10-methenyltetrahydrofolate + NADH.

Genes annotated directly (3):
- A0A8I3SBH2: enables, IBA; IEA
- MTHFD2 (methylenetetrahydrofolate dehydrogenase (NADP+ dependent) 2, methenyltetrahydrofolate cyclohydrolase): enables, IEA; IBA
- MTHFD2L (methylenetetrahydrofolate dehydrogenase (NADP+ dependent) 2 like): enables, IEA

Identifier: GO:0004487
Parent terms: is a oxidoreductase activity, acting on the CH-NH group of donors, NAD or NADP as acceptor
